# GTEx AdiposeTissue 20-29 vs 70-79

Organism: Homo sapiens
Source: Enrichr library GTEx Aging Signatures 2021
Set type: genes differentially expressed between older and younger samples
Resource: https://gtexportal.org/

Up-regulated or higher (250):
HBA1, PRSS16, PICART1, CLUL1, EZHIP, NELL1, FAM153CP, CXCL13, IGSF9, NPHS1, SH2D1A, FAM30A, SCIN, NPAS1, ZFR2, DNASE2B, C4A, OGDHL, MTND4P23, NPY4R, TCEAL2, DCSTAMP, ALOX15, HBA2, FAXC,
COL22A1, HMSD, RAMP1, SCG5, LOC101927531, SSTR5, ALOX12P2, KCNMB2, ABCB5, ZNF80, CPLX2, LINC02232, SMKR1, ACTA2-AS1, LINC01018, MAT1A, CHMP1B2P, DCDC1, GRIN1, PYHIN1, UPK3B, CNGA3, CYP2J2, FOXO6-AS1, GDF15,
NOL4, CHST4, ANKRD36BP2, RIMBP2, TCEAL6, PTCHD4, TMEM130, FAM133A, OVCH2, SEC14L4, KIRREL2, TAFA3, LINC00993, CNNM1, LINC00922, GATA5, CDH1, MAB21L2, LOC105371267, CDH3, CT75, HOXD9, CLDN16, TMPRSS3, KCNJ4,
LINC02538, ZNF676, PAH, LINC02384, RIMS1, CBLN4, FBXO16, FCRL5, NAP1L6P, DOC2A, MSLN, ITLN2, KCNK2, HSD17B6, WNT10A, PCSK9, NHERF4, SYT9, VN1R85P, LINC02015, CA9, LINC00165, CARNS1, VTN, CDH8,
UNC5B-AS1, EPCIP, JCHAIN, HOXD10, CFC1, MTND5P25, GOLT1A, DNAJC22, LRRIQ1, ILF2P1, APOBEC3H, WNT7B, KRT8P36, CPA4, SLC28A3, DNAJC5B, CXCL11, MGAT4C, LINC01012, BRINP1, SLC6A15, LOC339260, CYP21A1P, TMEM196, FLRT3,
DPP4-DT, CRHR1, HLA-V, NUGGC, LINC00885, NPFFR1, KIAA1755, RAB17, FTH1P22, SCN2A, NALCN, CEMIP, LINC01139, ENTHD1, DPYS, CGN, IFNLR1, CGB7, FAM110C, CACNA2D3-AS1, SMIM43, LNCTAM34A, LOC100506688, KCNH5, ANKRD30B,
ETNPPL, SNAP91, CHI3L1, ERICH3, GREM1-AS1, PNMA8A, PICSAR, GPR174, EYA4, MTHFD2P1, FGF20, FGG, FASLG, BEND4, SUPT20HL1, CXADR, LINC00574, KNDC1, CLRN3, LRAT, SBK2, LINC01133, NXPH2, DYDC2, KLK1,
LINC02139, HKDC1, EOMES, ITLN1, LRP2, ODAD2, SERPINA10, CXCL10, DUXAP8, MRGPRF-AS1, FGF9, CXCL6, C4BPA, LOC285626, LMNTD2-AS1, NPFFR2, UPK1B, H2BC9, CLEC4F, TMEM151A, PURPL, SFRP2, LINC00996, PRR15L, IFNG,
LHX9, GREM1, ENPP7P11, LINC02930, DLX6, CTSE, LGALS17A, PRR36, ACY3, TRAT1, DIRAS2, FAM153A, GADL1, BICDL1, HAO2, LOC107985075, NTNG1, GPR15, TENM2-AS1, KIAA1210, C10orf67, BCO1, EDA2R, TTC22, HNF4G,
C1QL4, WFDC2, ANXA8, TCEAL5, CNTNAP2, FGB, PPP4R4, GALNT9, WWC1, ERICH5, CLDN1, COL19A1, GATA4, LOC442041, MUC16, LINC01447, LINC02891, GPRIN2, CRB2, CLEC4M, ITGB8, TCF23, HSD17B2, CCNO, KCTD8

Down-regulated or lower (250):
CYP2A7, CD300E, RN7SKP273, ADAMTS4, OR7E99P, LINC01291, GPT2, MTCO1P40, PCARE, SELE, ECEL1, CRHBP, LOC654780, PI15, LDHC, IL1R2, MAB21L3, LIPE, PNPLA3, PTX3, CIDEA, TBR1, LINC00548, MIR17HG, C11orf91,
AMER2, LINC01783, CEBPA, RPSAP20, FAM169BP, PAX1, FFAR3, SIM1, PFN2-AS1, VTRNA1-3, SLC27A2, S100A12, CYP1A2, RPL7P19, RN7SL172P, SH3PXD2A-AS1, PDE3B, TUBB8P6, SLC29A2, EREG, LOC100422204, THBS1, ASPNAT, RNU2-28P, RN7SL336P,
AVPR1A, GNAT1, LPL, TUBAP8, LOC100506869, DGAT2, CRLF2, AFF2, NTSR2, SRD5A2, C11orf86, MT1B, CEACAM5, ABCC11, PRR18, MTND4P24, APOL4, PITX3, EDN3, GCM1, ENO1P3, CXCL17, GOLGA2P2Y, LCN15, HAS2,
TMEM239, ALDH1L1, CSPG5, CDC42EP4, RNASE3, GREB1L, NPY2R, LINC01767, MYF6, PRKAR2B, CIMIP2B, ACSL1, PPP1R1B, KRT23, RPL31P57, EPB41L4B, LINC01565, CSF3, FASN, ABCG8, PSMC2P1, DKK1, SLC29A4, MAP1LC3C, FOSB,
MMP3, NPY2R-AS1, ST8SIA2, GYG2P1, LOC732229, MCEMP1, MC5R, MT1A, CAMP, TECTB, SPINK2, NWD2, KLHDC7A, CHRM4, TRIB1, HMX3, NOC2LP1, GLULP1, C20orf141, MT2A, MYH14, PRG3, CIDEC, RNASE2, GSTM1,
RPL34P16, TREML3P, LUCAT1, STOX1, MGAT3-AS1, MTND4P12, IRX2, LOC340268, LINC00668, RPL21P23, FOXI2, RP1, SP6, HEPACAM, AZGP1, SHISAL2B, IL13, MTARC1, LOC102724594, CD177, MRGPRX2, OR52N5, ANKRD20A8P, LINC02554, MT1M,
PROK1, RPL18AP4, GLUL, NNAT, TAS2R42, CYP4F32P, NDRG4, MIR22HG, PFKFB3, CLDN2, ECHDC3, RHCG, AMN, CA3, MTND1P23, CALCA, ACBD7, HCAR2, GPR37, RXFP2, RRS1-DT, EPOP, LEFTY2, SLC19A3, FABP6,
ALDH1L1-AS2, TRARG1, FIBCD1, ACVR1C, ADIPOQ, ARC, MT1X, RNF17, LOC101927476, SCD, PLA2G4E, PRR23E, LOC105369203, LAMB3, PTENP1-AS, CDH20, GYG2, PLEKHG6, RASL10B, ADAD2, PGDP1, GHR, GPD1, EFHB, TREML2,
MIRLET7A1HG, CPSF4L, MT1H, PC, ANKRD53, MRAP, KRT9, MTND4P35, TMEM132C, SIK1, FCN3, MT1JP, GPBAR1, TREH, ADRB3, PADI4, C2orf66, MS4A3, MTND6P4, RXFP4, MTCO1P53, KLB, AKR1C2, NPSR1-AS1, PLIN1,
FABP2, FOSL1, GLDN, OPN4, ALDH3B2, LEP, AKR1C1, LOC100507477, FOXE1, DUSP4, ARSFP1, TTC36, FFAR4, FOXN4, HORMAD2-AS1, RPS14P1, DEFB132, RBP4, MTCO1P12, VSTM1, RN7SL473P, OR52N1, ATP1A2, FAM240C, SLC38A8
